Organism: Rattus norvegicus
Source: Rat Genome Database disease ontology annotations
Evidence codes: ISO sequence orthology

Genes annotated directly (3):
- Ttn (titin): ISO from OMIM; ISO from CTD PMID:10462489; ISO from ClinVar PMID:17576681
- Aars2 (alanyl-tRNA synthetase 2, mitochondrial): ISO from ClinVar PMID:21549344
- Myom1 (myomesin 1): ISO from ClinVar PMID:25741868

Disease: hypertrophic cardiomyopathy 9
A familial hypertrophic cardiomyopathy that has material basis in heterozygous mutation in the TTN gene on chromosome 2q31.
Identifier: DOID:0110315
Synonyms: cardiomyopathy, familial hypertrophic, 9; CMH9
Parent terms: is a familial hypertrophic cardiomyopathy
